Organism: Homo sapiens
Source: ChEA3 tissue library, urinary
Content: genes co-expressed with the factor in samples of this tissue

Co-expressed genes (300):
GEMIN4, INCENP, TTLL12, PLK1, DNAAF5, NCAPD3, TCOF1, H2AX, TICRR, NOC2L, NUP188, PRRT4, TFDP1, DLX4, FANCE, GRK6, LHX2, MYBBP1A, MCM4, HROB, WRAP73, GTSE1, XRCC3, HASPIN, FZD9,
EN2, E2F1, UBE2O, CDT1, SENP3, TIGD3, SP9, ESPL1, PRPF8, DPF1, SIGMAR1, FNDC10, MAZ, SLC35D3, MESP2, RNF40, MYBL2, RRM1, UBE2S, ASF1B, POLD1, MCM7, ISL2, CHAF1A, DHX37,
IRAK1, AARS2, CERS1, PRRC2A, TOB2P1, NKX2-5, MAP6D1, BRSK2, XPO5, GTPBP3, LBX1, EPOP, ENTREP3, MCM2, PUSL1, NKX2-8, CDCA5, ZNF689, IPO4, SETD1A, FASN, KHSRP, TAF5L, GTF3C1, CDC45,
KPNB1, SSRP1, HCFC1, TCF19, FARSA, ZNF282, CDC25A, EIF4G1, EFTUD2, CAD, TMEM250, DHX30, GTF3C5, TOP3A, RANGAP1, GBX1, DARS2, MDC1, GATA4, ENTR1, KIF4A, PRC1, JPH3, NCAPG2, POLA2,
NPTX1, NKX3-2, RCC1, DLX2, LARP1, RAVER1, VARS1, PRMT5, ELK1, FANCI, TUBG1, CFAP119, MANEAL, ZNF296, PSMD3, DNMT1, POM121, WRNIP1, BYSL, TOMM40, PPP2R5D, FOXB1, CEP72, PKMYT1, CDC6,
CKAP5, ORC1, DCLRE1B, NLE1, MCM3, RCC2, LRWD1, FOXK2, RAD54L, CDX2, TRIM28, ELOVL4, CSK, LINC02693, NCAPH, CBX2, TBC1D10B, SBF1, SLC7A1, PCNA, ATP5MF-PTCD1, UHRF1, TLX3, E2F2, BCOR,
PARP1, UBE3C, EXO1, C9orf40, TMEM201, PELP1, FOXRED2, CDK16, MTHFD1, DHX33, KIF7, RECQL4, DTL, IGF2BP1, RFC5, SLAIN1, MCM10, RNASEH2A, BRME1, DPYSL5, MTA2, CILP2, WDR5, EIF3B, PRR7,
RFC2, TRIP13, THOP1, NACC1, KIF22, EDC3, CCNF, RHOQP1, KIFC1, MNX1, ADISSP, MAPK8IP2, NCDN, LRRC26, LLGL1, SNAP47, SMC1A, OTX1, FEN1, PAQR4, NUP205, AMH, GATAD2A, PRDM13, DAXX,
SLC35F1, KDM5C, PDCD2L, BIRC5, FOXO3B, KMT5A, DHX16, ZNF473, SAPCD2, DHFR, CDK5R1, BLM, INTS5, ADAM11, CTPS1, STRN4, TCFL5, USP39, BRD2, RAC3, ICMT, TIMELESS, FBL, ATAD3A, CDKN2A,
MCM6, MCMBP, NCAPD2, FRAT2, BARHL2, LMNB2, NAT10, DOLPP1, FBXL19, DHX34, REEP2, NADK, KIF2C, CDC20, UPF1, KCNB2, SNRPB, TIGD5, MASTL, PRMT2IP, GLE1, HNRNPUL1, DMRTA2, NCAPG, RDM1,
CSE1L, SMARCD2, CKAP2, CDC25C, PFAS, XPO6, INTS7, NEUROG2, SLC25A19, CEP85, CHERP, MCM5, GTF3C4, POLE, KIF11, PPAN, TEDC2, SMG8, NPAS1, NDC1, PLAGL2, BTBD6, LIN9, PKN3, SPEN,
TACC3, NUP133, POLG, FOXM1, NDOR1, TAF5, HIC2, PPP5C, ADCY1, NKRF, BORA, ZWINT, CDCA4, MED26, STIL, LMNB1, FANCA, ZNF777, RIMS4, WNT10B, RP11-262H14.5, DLX1, CCT7, NUP62, TSR1

Transcription factor: TP73 (tumor protein p73)
